# chromosome, centromeric core domain

Organism: Schizosaccharomyces pombe
Source: Gene Ontology annotations
Aspect: cellular component
Evidence codes: EXP inferred from experiment; IBA biological aspect of ancestor; IDA direct assay

The innermost portion of the centromeric region of a chromosome, encompassing the core region of a chromosome centromere and the proteins that bind to it.

Genes annotated directly (16):
- ams2 (GATA-type transcription factor Ams2): is active in, IDA (existence overlaps mitotic G1 phase) PMID:12535531; IDA (existence overlaps mitotic S phase) PMID:12535531
- bub1 (protein kinase Bub1): is active in, IDA (existence overlaps mitotic M phase) PMID:19965387; IDA (existence overlaps meiosis I cell cycle phase) PMID:19965387
- cnp1 (centromere-specific histone H3 CENP-A): is active in, IDA PMID:11553715; IDA PMID:18077559
- csm1 (microtubule-site clamp monopolin complex subunit Csm1/Pcs1): is active in, IDA PMID:17627824; IDA PMID:20935472; IBA
- cut14 (condensin complex SMC subunit Smc2): is active in, IDA (existence overlaps mitotic metaphase) PMID:18362178; IDA (existence overlaps mitotic anaphase) PMID:18362178; IDA (existence overlaps mitotic M phase) PMID:25847133
- ima1 (inner nuclear membrane protein Ima1): is active in, IDA PMID:22156748; IBA
- lem2 (LEM domain nuclear inner membrane protein Heh1/Lem2): part of, IDA PMID:27451393
- man1 (LEM domain-containing protein Man1): is active in, IDA PMID:22156748
- mde4 (microtubule-site clamp monopolin complex subunit Mde4): is active in, IDA PMID:17627824
- mis12 (MIS12/MIND complex Mis12): is active in, IDA (existence overlaps mitotic interphase) PMID:24774534
- mis19 (protein Mis19): is active in, EXP (coincident with SO:0001798; existence overlaps mitotic interphase) PMID:24774534; EXP (existence overlaps mitotic interphase) PMID:25375240
- mis20 (protein Mis20): is active in, EXP (coincident with SO:0001798; existence overlaps mitotic interphase) PMID:24774534
- mis6 (centromere connector protein mis6): is active in, IDA PMID:10766735
- nur1 (protein nur1): part of, IDA PMID:27451393
- scm3 (CENP-A histone chaperone Scm3): is active in, IDA (existence overlaps mitotic prophase) PMID:19217403; IDA (existence overlaps mitotic telophase) PMID:19217403; IDA (existence overlaps mitotic interphase) PMID:19217403; IDA (existence overlaps mitotic G2 phase) PMID:19217404
- top2 (DNA topoisomerase II): is active in, IDA (existence overlaps mitotic M phase) PMID:25847133

Further genes annotated to more specific terms (10):
ccp1, clr2, cnd2, dis2, hht1, hht2, hht3, hrp1, moa1, nse4

Identifier: GO:0034506
Synonyms: chromosome, centromeric core region
Parent terms: is a chromosomal region; part of chromosome, centromeric region
Child terms with annotated genes: CENP-A containing chromatin (13)
